Transcription factor: GT2 (AT1G76890) (part 3 of 3)
Species: Arabidopsis thaliana
Database: AGRIS AtRegNet

DAP-seq targets, PMID 27203113, continued:
AT5G39240, AT5G39380, AT5G39480, AT5G39493, AT5G39520, AT5G39640, AT5G39730, AT5G39850, AT5G39980, AT5G39990, AT5G39995, AT5G40000, AT5G40110, AT5G40275, AT5G40300, AT5G40310, AT5G40316, AT5G40320, AT5G40410, AT5G40450, AT5G40460, AT5G40490, AT5G40605, AT5G40670, AT5G40680,
AT5G40790, AT5G40860, AT5G40900, AT5G41140, AT5G41310, AT5G41320, AT5G41380, AT5G41400, AT5G41401, AT5G41450, AT5G41460, AT5G41470, AT5G41580, AT5G41590, AT5G41605, AT5G41620, AT5G41630, AT5G41685, AT5G41890, AT5G41900, AT5G41960, AT5G42110, AT5G42140, AT5G42170, AT5G42190,
AT5G42200, AT5G42210, AT5G42235, AT5G42250, AT5G42265, AT5G42320, AT5G42350, AT5G42360, AT5G42405, AT5G42430, AT5G42470, AT5G42504, AT5G42591, AT5G42610, AT5G42635, AT5G42640, AT5G42645, AT5G42655, AT5G42660, AT5G42690, AT5G42730, AT5G42825, AT5G42830, AT5G42905, AT5G42910,
AT5G43065, AT5G43066, AT5G43150, AT5G43190, AT5G43260, AT5G43390, AT5G43401, AT5G43410, AT5G43460, AT5G43530, AT5G43540, AT5G43740, AT5G43745, AT5G43800, AT5G43822, AT5G43830, AT5G43870, AT5G44040, AT5G44050, AT5G44060, AT5G44065, AT5G44080, AT5G44090, AT5G44170, AT5G44255,
AT5G44270, AT5G44300, AT5G44350, AT5G44470, AT5G44495, AT5G44540, AT5G44565, AT5G44572, AT5G44630, AT5G44660, AT5G44680, AT5G44830, AT5G44860, AT5G44894, AT5G45095, AT5G45210, AT5G45220, AT5G45275, AT5G45350, AT5G45410, AT5G45450, AT5G45475, AT5G45500, AT5G45510, AT5G45595,
AT5G45630, AT5G45640, AT5G45650, AT5G45670, AT5G45720, AT5G45730, AT5G45780, AT5G45850, AT5G45905, AT5G45950, AT5G45960, AT5G45990, AT5G46000, AT5G46080, AT5G46160, AT5G46195, AT5G46295, AT5G46310, AT5G46320, AT5G46520, AT5G46550, AT5G46580, AT5G46595, AT5G46710, AT5G46730,
AT5G46780, AT5G46810, AT5G46820, AT5G46874, AT5G46875, AT5G46890, AT5G46990, AT5G47060, AT5G47070, AT5G47130, AT5G47160, AT5G47180, AT5G47430, AT5G47510, AT5G47590, AT5G47660, AT5G47710, AT5G47818, AT5G47940, AT5G47970, AT5G47980, AT5G48020, AT5G48110, AT5G48175, AT5G48240,
AT5G48310, AT5G48360, AT5G48385, AT5G48460, AT5G48490, AT5G48500, AT5G48560, AT5G48575, AT5G48595, AT5G48655, AT5G48675, AT5G48730, AT5G48830, AT5G49040, AT5G49100, AT5G49120, AT5G49250, AT5G49260, AT5G49280, AT5G49320, AT5G49370, AT5G49448, AT5G49540, AT5G49600, AT5G49665,
AT5G49750, AT5G49780, AT5G49800, AT5G49900, AT5G49990, AT5G50000, AT5G50040, AT5G50050, AT5G50111, AT5G50136, AT5G50140, AT5G50150, AT5G50170, AT5G50175, AT5G50270, AT5G50310, AT5G50340, AT5G50361, AT5G50410, AT5G50450, AT5G50780, AT5G50805, AT5G50860, AT5G50915, AT5G50940,
AT5G51180, AT5G51190, AT5G51500, AT5G51510, AT5G51560, AT5G51610, AT5G51670, AT5G51730, AT5G51740, AT5G51780, AT5G51800, AT5G51812, AT5G51910, AT5G51950, AT5G52030, AT5G52050, AT5G52055, AT5G52140, AT5G52280, AT5G52390, AT5G52410, AT5G52450, AT5G52530, AT5G52545, AT5G52650,
AT5G52680, AT5G52720, AT5G52760, AT5G52820, AT5G52882, AT5G52901, AT5G53020, AT5G53030, AT5G53090, AT5G53110, AT5G53144, AT5G53220, AT5G53230, AT5G53270, AT5G53340, AT5G53451, AT5G53486, AT5G53490, AT5G53500, AT5G53592, AT5G53620, AT5G53635, AT5G53750, AT5G53770, AT5G53775,
AT5G53880, AT5G53900, AT5G54045, AT5G54067, AT5G54145, AT5G54220, AT5G54240, AT5G54350, AT5G54360, AT5G54460, AT5G54531, AT5G54569, AT5G54661, AT5G54790, AT5G54830, AT5G54930, AT5G55050, AT5G55100, AT5G55180, AT5G55220, AT5G55340, AT5G55430, AT5G55530, AT5G55560, AT5G55780,
AT5G55893, AT5G56020, AT5G56040, AT5G56060, AT5G56140, AT5G56200, AT5G56240, AT5G56310, AT5G56370, AT5G56390, AT5G56420, AT5G56430, AT5G56440, AT5G56480, AT5G56520, AT5G56530, AT5G56570, AT5G56610, AT5G56865, AT5G56880, AT5G56900, AT5G56920, AT5G56960, AT5G56980, AT5G57060,
AT5G57123, AT5G57126, AT5G57130, AT5G57200, AT5G57340, AT5G57345, AT5G57400, AT5G57670, AT5G57710, AT5G57720, AT5G57785, AT5G57790, AT5G58000, AT5G58030, AT5G58390, AT5G58540, AT5G58900, AT5G58930, AT5G59020, AT5G59100, AT5G59210, AT5G59350, AT5G59360, AT5G59600, AT5G59700,
AT5G59790, AT5G59840, AT5G59845, AT5G59940, AT5G59990, AT5G60000, AT5G60010, AT5G60022, AT5G60070, AT5G60170, AT5G60190, AT5G60250, AT5G60460, AT5G60520, AT5G60553, AT5G60580, AT5G60615, AT5G60680, AT5G60700, AT5G60710, AT5G60720, AT5G60820, AT5G60966, AT5G61110, AT5G61120,
AT5G61140, AT5G61280, AT5G61290, AT5G61345, AT5G61400, AT5G61530, AT5G61560, AT5G61620, AT5G61710, AT5G61950, AT5G61990, AT5G61997, AT5G62110, AT5G62140, AT5G62350, AT5G62440, AT5G62460, AT5G62510, AT5G62550, AT5G62580, AT5G62610, AT5G62623, AT5G62720, AT5G62730, AT5G62750,
AT5G62760, AT5G62830, AT5G62890, AT5G62900, AT5G62960, AT5G62970, AT5G63060, AT5G63135, AT5G63145, AT5G63170, AT5G63390, AT5G63480, AT5G63520, AT5G63630, AT5G63905, AT5G63930, AT5G63940, AT5G64110, AT5G64120, AT5G64130, AT5G64230, AT5G64270, AT5G64450, AT5G64640, AT5G64735,
AT5G64790, AT5G65040, AT5G65166, AT5G65170, AT5G65180, AT5G65290, AT5G65300, AT5G65305, AT5G65470, AT5G65540, AT5G65590, AT5G65660, AT5G65676, AT5G65740, AT5G65950, AT5G66053, AT5G66310, AT5G66340, AT5G66440, AT5G66580, AT5G66658, AT5G66670, AT5G66720, AT5G66770, AT5G66800,
AT5G66810, AT5G66817, AT5G66820, AT5G66980, AT5G67200, AT5G67390, AT5MAT, ATA1, ATA27, ATARD2, AtATG18a, ATATH8, ATBCAT-5, ATBET12, ATBETAFRUCT4, ATCAD4, ATCES1, ATCS, ATCTH, ATDAD1, ATDOF4.2, ATE2F2, ATG2, ATG8B, ATG8F,
ATG8G, ATGA2OX1, ATHB-15, ATHB13, ATI1, ATI2, AtIPCS1, ATJ1, ATK2, ATK3, ATK4, ATK5, ATL2, ATL43, ATL4H, ATL5, ATM, ATM2, ATMAP65-6, ATMDAR2, ATML1, ATMS1, AtMT4b, AtMYB103, ATMYC1,
ATO, ATOZI1, ATPMEPCRD, ATR, ATR1, ATR2, ATRER1A, ATRER1C1, ATS1, ATS3, AtS40-3, ATSAC1B, ATSDI1, AtSec20, ATTPS6, ATTRX4, ATX1, ATXR5, ATXR6, AUD1, AUG4, AUG6, AUG7, AUL1, AUR3,
AUX1, AVA-P4, AVP1, AXL, AXR3, AZG1, AZG2, AZI1, B70, BAM1, BAM3, BAN, BAP2, BARS1, BASS2, BAT1, BBD1, BBX10, BBX12, BBX15, BBX28, BCAT3, BCAT7, BEE1, BEE2,
BGAL1, BGAL2, BGAL3, BGAL4, BGAL5, BGAL7, BGL2, BGLU1, BGLU17, BGLU18, BGLU21, BGLU25, BGLU28, BGLU29, BGLU31, BGLU32, BGLU35, BGLU41, BGLU43, BGLU44, BGLU45, BGLU47, BGLU7, BG_PPAP, bHLH071,
bHLH093, BHLH101, BHLH32, BIGYIN, BIM1, BIN2, BLH2, BLH7, BMY3, BNQ2, BOB1, BON2, BOP2, BOR1, BPC1, BPC6, BR6OX1, BR6OX2, BRC1, BRCA1, BRCC36A, BRG1, BRG2, BRH1, BRI1,
BRL1, BRL2, BRL3, BRU6, BRXL1, BRXL4, BS1, BSK3, BSK5, BSL1, BT2, BT4, BTI2, BTI3, BUBR1, BUD2, BXL1, BXL2, bZIP, bZIP1, bZIP2, BZIP25, BZIP27, bZIP4, bZIP42,
bZIP44, bZIP5, bZIP58, BZIP61, bZIP68, bZIP7, bZIP75, BZIP9, BZO2H1, BZO2H3, C4H, CA2, CAB2, CAB3, CAD1, CAD6, CAF1, CAK4, CAM1, CAM4, CAM5, CAM6, CAM9, CAMBP25, CAMS1,
Cand8, CARB, CASP5, CAT2, CAT3, CAT4, CAT6, CAX2, CAX9, CB5-A, CB5-C, CB5-D, CB5-E, CBL3, CBL5, CBL9, CBP20, CBP60G, CBR, CBSX6, CCB3, CCC1, CCD7, CCD8, CcdA,
CCP2, CCR1, CCR2, CCR3, CCS, CDC20.2, CDC27a, CDF1, CDF2, CDF3, CDG1, CDKB1;1, CDKE;1, CDL1, CDR1, CDS5, CDSP32, CEL3, CEL5, CER10, CER4, CESA1, CESA10, CESA2, CESA5,
CESA6, CEV1, CGA1, CHLI2, CHR34, CHR42, CHX10, CHX17, CHX2, CHX24, CIA2, CID11, CID12, CID3, CID9, CIL, CIP4, CIP8, CIPK17, CIPK23, CIPK4, CK1, ckl10, CKS1, CKX1,
CKX2, CKX3, CKX5, CLC-A, CLE14, CLE16, CLE17, CLE19, CLE2, CLE22, CLE26, CLE4, CLE40, CLE42, CLE43, CLE5, CLE7, CLL1, CLL2, CLO4, CLPR4, CLPS3, CLV3, CMT1, CMT3,
CNGC3, CNGC7, CNX1, COBL10, COBL6, COL5, COPT1, COPT3, COR15A, COR27, COV1, COX19-2, CP1, CP29, CPC, CPD, CPK1, CPK18, CPK21, CPK27, CPK30, CPK32, CPL1, CPL2, CPN60A,
Cpn60beta2, CPSF100, CPSF30, cPT6, CRCK2, CRCK3, CRF1, CRF10, CRF11, CRF2, CRF3, CRF4, CRF6, CRF9, CRK, CRK27, CRK37, CRK38, CRK42, CRK8, CRLK1, CRS1, CRU2, CRY1, CSA1,
CSD1, CSLA01, CSLA02, CSLB02, CSLB06, CSLC04, CSLC12, CSLD6, CSLG2, CSLG3, CSN5A, CTL2, CuAO1, CUC2, CUC3, CUL2, CUL4, CVL1, CVP2, CW14, CW7, cwINV4, cwINV6, CXE18, CXIP4,
CYC3B, CYCA2;4, CYCA3;3, CYCB1;5, CYCB2;3, CYCD1;1, CYCD3;2, CYCD3;3, CYCD4;1, CYCD5;1, CYCD7;1, CYCH;1, CYCJ18, cycp3;1, CYCT1;1, CYCT1;3, CYL1, CYP5, CYP51G1, CYP702A2, CYP702A7P, CYP705A1, CYP705A12, CYP705A13, CYP705A3,
CYP705A5, CYP706A6, CYP707A1, CYP707A3, CYP707A4, CYP708A2, CYP709B3, CYP715A1, CYP716A2, CYP71A12, CYP71A13, CYP71A15, CYP71A25, CYP71B14, CYP71B22, CYP71B37, CYP721A1, CYP722A1, CYP735A2, CYP76C4, CYP76C7, CYP77B1, CYP78A5, CYP78A9, CYP79A2,
CYP79B2, CYP79C2, CYP79F1, CYP81D5, CYP81F3, CYP86A2, CYP86A4, CYP86C2, CYP86C3, CYP87A2, CYP88A3, CYP94D1, CYP96A1, CYP96A15, CYP96A9, CYP97A3, CYP97B3, CYP98A3, CYT1, CYTC-2, D2HGDH, DABB1, DAC, DAD1, DAG1,
DAR3, DAR7, DCL1, DCL4, DCP5-L, DD18, DDB2, ddf2, DDI1, DEAR3, DEG1, DEG12, DEG14, DEG3, DEG6, DEK1, DEL2, DEL3, DER1, DER2.2, DES-1-LIKE, DFL1, DGAT3, DGK6, DGK7,
DGL, DGL1, DHAR1, DHNAT2, DIM1A, DIN2, DIR1, DIR6, DIS1, DiT2.2, DJ1F, DL1C, DL1D, DME, DML3, DMP1, DMP7, DMR6, DMS11, DOF4.3, DOR, DOT1, DPB, DPBF2, DR4,
DRB2, DREB1A, DRIP2, DRNL, DRP4A, DRP5A, DRT100, DTX35, DUF 10, DUR3, DVL21, DWF1, DWF4, DYL1, EARLI1, EBP, EBS, EC1.1, EC1.5, ECA3, ECIP1, ECR1, ECT7, EDA1, EDA30,
EDA40, EDA5, EDA6, EDA8, EDA9, EDM2, EDR1, EDR2, EDS16, EDS5, EFE, EGY1, EHD1, EICBP.B, EIF2 BETA, EIR1, ELF4-L3, ELF5, ELF5A-1, ELIP1, ELP, ELP1, ELP6, emb1129, emb1138,
emb1211, EMB1444, emb1507, emb1692, emb1967, EMB2001, EMB2369, emb2410, emb2444, EMB25, emb2742, EMB2758, EMB2762, EMB2763, EMB2773, EMB2785, EMB2788, EMB2794, EMB2795, EMB2813, EMB2816, EMB3003, EMB3105, EMB3136, EMB93,
EMB976, EME1A, EMF1, ENODL14, ENODL16, ENODL9, ENT7, EP1, EPC1, EPF2, ER, ERD2, ERD4, ERD5, ERD6, ERF1, ERF1-1, ERF10, ERF11, ERF12, ERF38, ERF71, ERF73, ERF8, ERL1,
ERL2, ESE3, ESL1, ESP, ESP3, ESR1, ET2, ETC2, ETO1, ETP2, EULS3, EX2, EXL3, EXL6, EXL7, EXLB1, EXO70C2, EXO70D2, EXO70E1, EXO70F1, EXO70G1, EXO70H1, EXO70H4, EXO70H5, EXO70H7,
EXO70H8, EXP3, EXPA15, EXPA23, EXPA6, EXPA8, EXPA9, EXPB1, EXPB2, EXPB4, EXPB5, EXT13, EXT3, F3H, F8H, FAC1, FAD2, FAD3, FAH1, FANCM, FAR4, FAR5, FAR7, FAS1, FBH1,
FBP, FBS1, FBW2, FC1, FD, FD3, FED A, FER3, FEZ, FH19, FH3, FHY3, FIB, FIB2, FIB4, FIE, FIP1, FIP1[V], FIP37, FKF1, FLA13, FLA17, FLA7, FLA8, FLN2,
FLOT1, FLP1, FLS5, FMO GS-OX4, FOLB2, FOLB3, FP3, FPF1, FRA3, FRA8, FRB1, FRO1, FRS10, FRS4, FRU, FSD2, FT1, FUT10, FUT12, FUT4, FZR2, G-TMT, G2484-1, G3Pp1, GA1,
GA20OX2, GA20OX5, GA2OX2, GA2OX4, GA2OX7, GA2OX8, GA3OX1, GAD4, GAE1, GAE5, GAE6, GALK, GALS2, GALT1, GAMMA CA3, GAMMA-H2AX, GAMT2, GAPC2, GASA4, GATA1, GATA11, GATA13, GATA14, GATA2, GATA27,
GATA4, GATA5, GATA9, GATL2, GATL5, GATL7, GAUT1, GAUT12, GBF2, GCR1, GDH2, GDI, GDPD2, GDU1, GDU2, GDU4, GDU5, GDU6, GEK1, GER3, GFA2, GGP1, GGP3, GGPS2, GGPS4,
GH3.1, GH3.17, GH9B1, GH9B13, GH9B15, GH9B16, GH9B17, GH9B6, GH9B8, GH9C2, GH9C3, GHS1, GID1A, GID1B, GID1C, GILT, GIP2, GIS, GLC, GLE1, GLIP2, GLIP3, GLIP5, GLK2, GLL22,
GLN1.3, GLOX1, GLP10, GLP9, GLR2, GLR2.3, GLT1, GLTP3, GLU2, GLX2-1, GLX2-4, GLX2-5, GLYI4, GMI1, GNC, GolS1, GolS4, GolS5, GolS7, GOS12, GPAT1, GPAT5, GPAT6, GPS1, GPT1,
GPX2, GR-RBP2, GR-RBP5, GRF13, GRF2, GRF4, GRF6, GRF8, GRL, GRP-3, GRP16, GRP17, GRP2, GRP4, GRP5, GRP7, GRP9, GRV2, GRX480, GRXS13, GRXS17, GS2, GSH1, GSL09, GSL12,
GSR2, GSTF11, GSTF5, GSTU10, GSTU12, GSTU23, GSTU27, GSTU8, GSTU9, GSTZ1, GT18, GT2, GTE8, GulLO6, GUS2, GUS3, HA1, HA2, HA3, HA4, HA7, HA8, HAF01, HAG1, HAI1,
HAM2, HAT22, HAT3, HB-1, HB-12, HB-2, HB-3, HB-7, HB-8, HB16, HB22, HB23, HB24, HB25, HB26, HB31, HB33, HB34, HB40, HB5, HB53, HBT, HCD1, HCF101, HCF136,
HCF208, HDA15, HDA7, HDG1, HDG10, HDG11, HDG2, HDG3, HDG4, HDG8, HEC2, hemb2, HEN2, HERK2, HESO1, HHP2, HINT3, HIPL2, HIPP21, HIS1-3, HIS4, HIT1, HK1, HK5, HL,
HLS1, HMA4, HMG1, HMG2, HMGB5, HMGB6, HMT-1, HMT3, Hop1, HPT1, HSD6, HSF A4A, HSF4, HSFA3, HSFA7A, HSFB4, HSI2, HSP60, HSP70, HSP81-2, HSP81-3, HSP93-III, HTH, HUA2, HUB1,
HVA22C, HVA22E, HVA22H, HXK1, IAA1, IAA13, IAA14, IAA15, IAA16, IAA18, IAA2, IAA28, IAA30, IAA7, IAA8, IAA9, IAMT1, IBM1, IBR3, IBS1, ICE1, ICK1, ICK3, ICK5, ICK6,
ICL, ICS2, IDA, IDD1, IDD2, IDD5, IDL2, IDL5, IDN2, IGMT3, IIL1, ILR1, ILR2, IM, IMB1, IMPA-1, IMPA-5, IMS2, IND, INO, INT2, INT4, INV-E, IOS1, IP5PII,
iPGAM2, IPT2, IPT4, IPT5, IPT6, IPT7, IQD10, IQD13, IQD16, IQD18, iqd2, iqd21, IQD25, IQD26, iqd32, Iqd4, IRE1A, IRT3, IRX12, IRX14, IRX15-L, IRX3, IWS1, J8, JAG,
JAL23, JAZ10, JAZ3, JMT, JR1, JRG21, KAPP, KASI, KAT1, KCO2, KCR1, KCS13, KCS19, KCS2, KCS6, KCS8, KCS9, KEU, KIN10, KIN11, Kin3, KIPK, KLCR1, KLCR2, KMS1,
KNAT1, KNAT2, KNAT4, KNAT5, KNU, KP1, KRP2, KRP6, KT1, KTF1, KU80, KUP10, KUP11, KUP6, KUP9, La1, LAC17, LAC2, LAC8, LACS9, LARP1b, LARP1c, LARP6a, LAS, LAS1,
LATE, LAX2, LAZ5, LBD10, LBD11, LBD18, LBD25, LBD29, LBD32, LBD35, LBD37, LBD39, LBD40, LBD41, LBD5, LBD8, LBO1, LCR, LCR1, LCR12, LCR16, LCR2, LCR20, LCR25, LCR26,
LCR29, LCR30, LCR31, LCR33, LCR34, LCR35, LCR36, LCR45, LCR47, LCR49, LCR5, LCR61, LCR67, LCR68, LCR69, LCR72, LCR80, LCR82, LD, LDA, LDL3, LECRKA4.1, LECRKA4.2, LECRKA4.3, LEJ1,
LEJ2, LFY, LGO, LGT5, LGT8, LHB1B1, LHCB2.1, LHCB2.2, LHCB5, LHT1, LINC2, LINC4, LNO1, LOB, LOG1, LOG2, LOG3, LOG4, LOG5, LOG8, LOL2, LON2, LON3, LOS4, LOV1,
LOX1, LOX2, LOX4, LOX5, LPA19, LPP4, LPPepsilon1, LPPgamma, LRL1, LRR XI-23, LSH1, LSH10, LSH3, LSH4, LSH7, LSH9, LSM1A, LSM2, LSM3A, LSU4, LTI78, LTP, LTP4, LTPG2, LUG,
LUL3, LUL4, LUP2, LUP5, LURE1.2, LURE1.4, LURP1, LYK3, MAA3, MAD1, MAF1, MAK10, MAKR1, MAKR2, MAKR4, MAM1, MAN2, MAP18, MAP65-1, MAP65-9, MAP70-4, MAPKKK16, MAPKKK17, MAPKKK18, MAPKKK5,
MAPKKK7, MBD5, MBD7, MBF1C, MBP1, MC5, MCM5, MCM9, MCT1, MDO1, MED8, MEE21, MEE23, MEE29, MEE3, MEE45, MEE62, MEE8, MEE9, MEF9, MEI1, MENG, MES1, MES10, MES18,
Mfl1, MFP2, MGDC, MGP, MGT10, MGT9, MIF1, MIOX2, MIOX4, MIPS3, MIR156c, MIR157d, MIR158b, MIR161, MIR162b, MIR164c, MIR166a, MIR166b, MIR166e, MIR166f, MIR166g, MIR167a, MIR167b, MIR167c, MIR167d,
MIR168a, MIR171c, MIR172a, MIR172b, MIR173, MIR319b, MIR390a, MIR395a, MIR395c, MIR396b, MIR397a, MIR398b, MIR399a, MIR399c, MIR405a, MIR405b, MIR405d, MIR406, MIR773a, MIR774a, MIR775, MIR778, MIR844, MIR845b, MIR858a,
MIR868, MIR869, MIRO2, MIS12, MK, MKK3, MKP1, ML1, MLO12, MLO14, MLO3, MLO4, MLO8, MLO9, MLP328, MLP34, MLS, mMDH1, MMT, MMZ1, MNP, MORF6, MOS14, MOS4, MP,
MPK10, MPK19, MPK20, MPK7, MRE11, MRLK, MRN1, MS2, MSH1, MSH5, MSL6, MSL9, MSRB5, MSRB7, MTA, MTHFR1, MTM1, MTM2, MTO1, MUB1, MUB5, MUB6, MUG1, MUG7, MUR3,
MUR4, MUTE, MVD1, MYB0, MYB10, MYB100, MYB104, MYB106, MYB108, MYB109, MYB111, MYB112, MYB116, MYB117, MYB118, MYB120, MYB14, MYB16, MYB20, MYB21, MYB23, MYB27, MYB3, MYB30, MYB31,
MYB32, MYB36, MYB39, MYB3R-3, MYB4, MYB42, MYB43, MYB47, MYB5, MYB51, MYB55, MYB59, MYB6, MYB61, MYB62, MYB63, MYB64, MYB66, MYB67, MYB68, MYB7, MYB70, MYB72, MYB73, MYB74,
MYB77, MYB81, MYB84, MYB85, MYB86, MYB87, MYB94, MYB96, MYC2, NAC001, NAC004, NAC007, NAC012, NAC014, NAC023, NAC036, NAC038, NAC041, NAC042, NAC050, NAC052, NAC057, NAC058, NAC060, NAC061,
NAC067, NAC069, NAC075, NAC077, NAC080, NAC083, NAC084, NAC089, NAC093, NAC094, NAC097, NAC103, NAC2, NAC3, NAC6, NADK2, NADP-ME2, NAI1, NAI2, NAKR3, NAM, NANA, NAP1;4, NARA5, NAS2,
NAS4, NAT8, NBS1, NCED2, NCED3, NCED4, NCED5, NDC1, NdhL, NDL1, NDL2, NET1A, NET1B, NET1C, NET2B, NET2D, NET4B, NF-YA1, NF-YA2, NF-YA6, NF-YB10, NF-YC8, NFU4, NFU5, NGA4,
NHL1, NHX1, NHX2, NHX3, NHX5, NIA1, NIA2, NIG, NIK3, NINJA, NIP1;2, NIP4;1, NIP4;2, NIP5;1, NIR1, NIT2, NOGC1, NOI, NPC5, NPGR1, NPGR2, NPR1, NPY5, NQR, NRAMP2,
NRP1, NRPA1, NRPA2, NRPB3, NRPB6B, NRPC1, NRPC2, NRPD1A, NRPE3B, NRT1.5, NRT1.7, NRT1.8, NRT2.3, NSH5, NSP3, NTL8, NTM1, NTMC2T6.1, NTRC, NTT, NUA, NUC, NUDT17, NUDT4, NUDT7,
NUDX13, NUDX25, OBE1, OBP2, OCT1, OCT4, OEP16-1, OEP37, OEP80, OFP10, OFP13, OFP7, OLEO4, OLI2, OPS, OPT1, OPT2, OPT9, ORC2, ORP1A, ORP1B, ORTHL, OSB3, OTP43, OTP82,
OTP85, OTS2, OXS2, OZF1, OZF2, p24delta5, P4H13, P5CS2, PA2, PAA2, PAB1, PAB2, PAB8, PAG1, PAL1, PAL3, PAN, PAO5, PAP1, PAP13, PAP14, PAP19, PAP2, PAP20, PAP3,
PAP5, PAP8, PAPS2, PARP2, PAS1, PBB1, PBB2, PBL1, pBRP2, PBS1, PCB2, PD1, PDCB4, pde194, PDE329, PDE337, PDE345, PDF1.2b, PDF2, PDF2.1, PDH-E1 BETA, PDIL1-1, PDIL1-2, PDIL1-3, PDK,
PDLP1, PDLP3, PDLP6, PDS3, PDV1, PE11, PECT1, PEI1, PEL3, PEN1, PEN2, PEN3, PEP, PEP7, PER4, PERK11, PERK8, PERK9, PES2, PEX11B, PEX5, PFA-DSP1, PFA-DSP4, PFD5, PFK2,
PFK4, PFK7, PFL, PG2, PGA4, PGL1, PGP10, PGSIP3, PH1, PHB, PHO1;H1, PHO2, PHOT1, Phox1, PHR1, PHS1, PHT1;2, PHT2;1, PHT3;2, PHT4;3, PHV, PHYC, PI, PI4K GAMMA 7, PID,
PID2, PIL1, PIL2, PIL5, PIP, PIP1;4, PIP1B, PIP1C, PIP2;8, PIP5K2, PIR121, PIRL6, PIRL9, PIT1, PKL, PKp3, PKS1, PLA-I{beta]2, PLAT3, PLC1, PLC4, PLC8, PLDALPHA3, PLL1, PLP9,
PLT1, PLT2, PMAT1, PMD2, PME2, PME31, PME44, PME61, PMEPCRA, PMI1, PMSR3, PMT1, PMT5, PMT6, PNG1, PnsB3, PnsB5, PnsL4, POK2, POLA2, POLGAMMA2, POR C, PP2-A13, PP2-A7, PP2-A8,
PP2-B1, PP2-B12, PP2-B6, PP2C74, PP5.2, PPC1, PPC2, PPC3, PPC4, PPD1, PPI1, pPLAIIIbeta, PR-1-LIKE, PR4, PRA1.G2, PRAF1, PRE5, PRF1, PRK, PROPEP1, PROPEP2, PROT1, PRP39-2, PRR1, PRR5,
PRS, PRSL1, PRT6, PRXCA, PSAO, PSBY, PSD3, PSEUDOSRKA, PSK3, PSK4, PSS1, PTAC4, PTR1, PTR2, PTR5, PUB12, PUB15, PUB19, PUB25, PUB26, PUB29, PUB45, PUCHI, PUM11, PUM3,
PUP11, PUP18, PUP19, PUP4, PUP5, PUP9, PUX4, PVA12, PWD, PYD4, PYE, PYL1, PYL11, PYL2, PYL3, PYL5, PYR1, QC, QKY, QQS, QRT1, QRT2, QRT3, QS, QUA1,
RAB6A, RAB7A, RABA1f, RABA2c, RABA5a, RABA6b, RAC2, RAC3, RAC6, RAD23A, RAD23D, RAD51B, RALFL10, RALFL13, RALFL19, RALFL20, RALFL21, RALFL29, RALFL30, RAN1, RANGAP2, RAP2.4, RAP2.7, RBCS1A, RBCS2B,
RbcX1, RBL12, RBOH F, RBOHB, RBP1, RBP31, RBP47A, RBP47B, RCAR1, RCAR3, RCD1, RCF3, RCI2A, RCK, RD21A, RD21B, RD26, RD28, RDUF1, REM22, REV, RFC1, RFR1, RGA1, RGE1,
RGF2, RGF4, RGF5, RGF7, RGL1, RGL2, RGP5, RGXT1, RHA1, RHA1B, RHA2A, RHC2A, RHD3, RHD4, RHD6, RHM3, RHS6, RIC10, RIC7, RID2, RIE1, RIK, RIN1, RING, RIP2,
RIPK, RK2, RKF1, RKF3, RKL1, RKP, RL1, RL6, RLK, RLK902, RLP18, RLP21, RLP23, RLP38, RLP4, RLP5, RLP52, RMA1, RMA2, RMI1, RNL, RNS1, RNS3, ROC4, ROC7,
ROF1, ROP2, ROPGAP3, ROPGEF10, ROPGEF14, ROPGEF5, ROPGEF7, ROPGEF8, ROT4, ROXY2, RPA2, RPB5D, RPK1, RPN1A, RPP13, RPS10, RPS5A, RR12, RR17, RR21, RR24, RR3, RR5, RRP41, RRP41L,
RRTF1, RS2Z33, RSH2, RSL1, RSL2, RST1, RTFL10, RTFL16, RTFL21, RTFL5, RTFL8, RTL2, RTNLB13, RUL1, RUXF, RWA3, RWA4, RXF12, RXW8, SAB, SAC8, SADHU1-2, SADHU8-1, SADHU9-1, SAE1A,
SAE2, SAG101, SAG13, SAG20, SAG29, SAH7, SAHH2, SAMDC, SAP18, SARK, SAUR21, SBT4.12, SBT5.4, SC3, SCA3, SCAMP2, SCAMP4, SCAR4, SCD1, SCI1, SCL13, SCL14, SCL3, SCL30, SCL5,
SCL8, scpl10, SCPL12, SCPL13, scpl20, scpl25, SCPL27, scpl44, SCPL45, SCPL51, SCPL7, SCPL9, SCRL10, SCRL20, SCRL21, SCRL3, SCRL9, SDC, SDE3, SDG2, SDG29, SDG38, SDH6, SDH8, SDHAF2,
SDR2, SDR3, SEC10, SEC1B, SEC22, SEH, SEH1H, SEOR1, SEP1, SEP4, SERK1, SERK2, SERK4, SERK5, SESA3, SETH6, SFGH, SFH3, SFP1, SFP2, SFR2, SGA2, SGP1, SGP2, SGR5,
SHB1, SHH2, SHM2, SHM4, SHM7, SHN3, SHR, SHV2, SIAR1, SIGC, SIM, SIP2;1, SIP3, SIS, SK12, SK3, SK4, SKdZeta, SKIP2, sks10, sks5, SKS6, SKU5, SLD1, SLP2,
SLP3, SLY2, SMAP1, SMC6A, SNAP29, SNAP30, SNL3, SNL4, SNOR108, SnRK1.3, SNRK2.7, SNRK2.9, SOB3, SOB5, SOL1, SOM, SON1, SOS1, SOS2, SP1L1, SP1L2, SP1L4, SPC98, SPH1, SPHK1,
SPI, SPK1, SPL, SPL10, SPL11, SPL14, SPL4, SPL9, SPP, SPS2, SPS3F, SPT16, SPX4, SQE3, SRC2, SRD2, SRF3, SRF7, SRG1, SRP3, SRS3, SRS7, SRX, SS2, SSL1,
SSL3, SSP, ST4B, STI, STK, STM, STOMAGEN, STOP1, STP1, STP12, STP2, STP9, STS, SUC1, SUC2, SUC7, SUE4, SULTR1;1, SULTR3;1, SULTR3;5, SUN1, SUR1, SUS4, SUS5, SUT4,
SUV2, SUVH1, SUVH9, SUVR5, SVB, SVL1, SVL4, SWC2, SWEET1, SWEET11, SWEET12, SWEET14, SWEET17, SWEET2, SWEET4, SWEET7, SWEET8, SWEETIE, SWN, SWP, SYN2, SYN4, SYP124, SYP131, SYP32,
SYP41, SYP42, SYP52, SYP72, SYTD, TAA1, TAF5, TAF6B, TAFII15, TAP38, TAT3, TAT7, TBL10, TBL18, TBL22, TBL23, TBL26, TBL27, TBL31, TBL34, TBL39, TBL4, TBL42, TBL45, TBL5,
TBP1, TCH4, TCP11, TCP14, TCP16, TCP20, TCP3, TCP5, TCTP, TCX2, TDR1, TEM1, TET13, TET14, TET17, TET4, TFIIS, TGG2, TH7, TH8, THAS1, THE1, THI2.1, THO2, TIC,
Tic20-IV, TIFY10B, TIM13, TINY2, TIP1, TIP2, TIP5;1, TL29, TLL1, TLP10, TLP11, TLP18.3, TLP2, TLP9, TMAC2, TMK1, TMN6, TMT1, tny, TO1, TOC159, TOC64-V, TOE2, TOE3, TOM3,
TOM40, TOM6, TON1A, TOP1ALPHA, TPK2, TPP, TPPB, TPPD, TPPE, TPPF, TPPH, TPPI, TPS04, TPS1, TPS10, TPS11, TPS13, TPS4, TPS5, TPS8, TRA2, TRE1, TRFL10, TRM10, TRM11,
TRM12, TRM15, TRM17, TRM20, TRM21, TRM22, TRM24, TRM25, TRM27, TRM28, TRM9, TRN1, TRX1, TSD2, TSO2, TT1, TT10, TT12, TT16, TT2, TT7, TT8, TTG1, TTL1, TTL2,
TTN7, TUA3, TUA4, TUB1, TUB5, TUB8, TUB9, Tudor2, TUF, ty2, TYRDC, U12, U2.3, UBC1, UBC10, UBC11, UBC18, UBC22, UBC25, UBC26, UBC27, UBC32, UBC4, UBC9, UBP11,
UBP15, UBP20, UBP26, UBP27, UBQ12, UCC2, UCNL, UCP5, UFO, UGD2, UGE3, UGE5, UGP1, UGT72E2, UGT73D1, UGT75B2, UGT76E1, UGT78D3, UGT84A1, UGT84A3, UGT85A3, UGT85A7, UKL3, ULP1D, ULT2,
UMAMIT12, UMAMIT13, UMAMIT14, UMAMIT17, UMAMIT21, UMAMIT22, UMAMIT23, UMAMIT26, UMAMIT27, UMAMIT29, UMAMIT31, UMAMIT32, UMAMIT35, UMAMIT36, UMAMIT41, UMAMIT43-psi, UMAMIT44, UMAMIT45, UMAMIT46, UMAMIT8, UND, UNE15, UNE7, UPL7, UPS5,
UREG, URH1, USP, USPL1, UTR2, UTR3, UTR5, UVH3, UVR8, VAMP727, VAMP728, VAP27-1, VAR1, VDD, VEL1, VEL2, VEL3, VFB1, VFB2, VGD1, VHA-A1, VIM1, VIM4, VIN3, VIP1,
VIP4, VIT1, VLN3, VOZ1, VPS2.1, VPS2.3, VPS24.2, VPS26B, VPS35A, VPS37-1, VPS46.1, VRN2, VSR1, VSR7, VTE5, WAG1, WAG2, WAT1, WAVH1, WAVH2, WIN1, WIT2, WNK2, WNK4, WNK9,
WOL, WOX10, WOX11, WOX13, WOX14, WOX8, WPP1, WPP3, WRI1, WRKY11, WRKY13, WRKY14, WRKY17, WRKY18, WRKY2, WRKY27, WRKY3, WRKY31, WRKY32, WRKY36, WRKY38, WRKY41, WRKY42, WRKY47, WRKY48,
WRKY49, WRKY51, WRKY55, WRKY6, WRKY62, WRKY69, WRKY7, WSIP2, WUS, XBAT35, XERICO, XGD1, XI-I, XIA, XIC, XIG, XIH, XIP1, XK-2, XLG2, XPB1, XPL1, XPO1B, XRCC2, XRCC4,
XRN2, XRN3, XRN4, XTH14, XTH20, XTH26, XTH28, XTH30, XTH31, XTH4, XTH6, XTH7, XTH8, XTH9, XXT5, XYL1, XYL4, XYP1, YAB2, YAB5, YAK1, YLS7, YSL6, YUC1, YUC2,
YUC3, YUC4, YUC5, YUC6, YY1, ZAT, ZAT11, ZEU1, ZF14, ZFHD1, ZFN2, ZFP2, ZFP3, ZFP4, ZFWD1, ZIFL1, ZIM, ZIP10, ZIP7, ZPR1, ZPR3, ZPR4, ZW18, ZWI
